mRNA binding involved in posttranscriptional gene silencing (GO:1903231)
Sus scrofa, miEAA, GO Annotations mature

microRNAs (1):
- ssc-miR-181a
